Organism: Mus musculus (genes given as human orthologs)
Source: Harmonizome dataset Allen Brain Atlas Adult Mouse Brain Tissue Gene Expression Profiles
Set type: tissue
Association: gene-tissue associations by differential expression of gene across tissues
Measurement: gene expression by in situ hybridization

High expression (336):
C20orf173, CABCOCO1, MEI1, SLC10A1, TMEM217, PPID, CARS1, SULT2B1, OPN1LW, MIA2, FXYD4, ZNF569, SLC28A1, ACBD7, GPI, ALAS2, IFNG, H2BW2, NSL1, ZNF175, PLEKHS1, DNAH10, DEPDC1, ZNF471, NEUROG1,
CCDC182, PPIL1, PDLIM1, PHF24, VPS13A, TRPM5, MTERF2, COL5A1, CDH1, ADNP2, FPR2, IL6, ZRANB3, ITPRID1, IFT43, HS6ST3, ANTXR1, MADD, GALE, SASH3, COP1, IGFALS, ZNF326, LRIT2, FNDC4,
ERICH3, GALNT7, USP43, GPM6A, NFIX, SPACA9, CAD, IREB2, CDC25B, DMRT2, FCGBP, RTKN, NUDT17, ATP9B, STRBP, MTO1, NPNT, ARFIP1, GALNT9, POLR2H, SATB1, PKHD1L1, CORT, TOP2B, ZNF260,
MMP8, MAN2C1, CCN1, JCAD, PGAM5, KCNIP3, FCRL1, CPLX3, ACOT9, TBL1XR1, FHIP1B, CDCA3, SLC60A1, TTC24, NAT2, TMEM126A, TBC1D24, LAMC2, MRPS17, TAS2R40, SHBG, PSD3, ZNF606, TNFRSF13C, LRATD2,
OXCT1, HAUS7, RNF186, LIPG, KRTAP15-1, LRG1, CMIP, CBX1, PDCD1LG2, IGSF9B, RHBDL2, FGF8, PRR16, C3AR1, RDM1, CRYZL1, PRSS27, TRPA1, RAI14, TMEM151A, MEI4, PTGES3L, DHRS1, SSTR4, DKK3,
CERCAM, PCDHA3, RNF133, INPP5D, CREBBP, BTBD8, KLRG2, POLR3G, CSRNP3, WDR62, SPTBN4, DCLK1, TMEM200A, CATSPERD, MST1R, SIX5, PROCR, PIM3, FEZF2, GPR176, FRMD6, RELL1, VDR, ANGPTL1, NHERF4,
AFDN, TEX30, DENND5B, RRM2, RUMY1, B3GALT2, TGFBR3, DDX56, FGD5, TLE4, HERC4, HNF1A, NTSR2, TOGARAM1, NEU3, TM9SF1, TGS1, KLHDC3, EPG5, CCDC169-SOHLH2, RNF141, SPATA33, PRSS58, KLF9, HSD17B1,
MLLT3, TRIB1, BLNK, PKNOX2, TANC2, TRIM38, TAB3, CIDEA, TAS2R13, TTBK1, RHCG, RB1, AEBP2, SEPTIN7, MAT1A, FAAP24, IER5, AGBL1, ETV2, SPATA2, FBXL9P, OR4Q3, RAB6B, CHN1, DUSP3,
PALS2, UQCC4, TRIM47, PSMF1, SOBP, CORO1A, CNTN3, CYP2C18, ULK4, VPS4A, ANGPTL7, DDIAS, GPR87, IRAK1BP1, SPESP1, CYP4F12, TRIM32, SHARPIN, ABCG8, ZMIZ2, CDIPT, PYGM, TOX, BMERB1, SH3TC1,
MYO15A, SNW1, GADD45A, PSMG2, GPR75, ADGRA1, ZBTB16, TBR1, ATP12A, ZYG11A, CACTIN, SCN9A, SPRR3, RHPN2, OR1B1, MYO5A, TRHDE, BRD9, LOC100129924, CLK3, RAB11FIP4, MAP3K9, CCN2, KLRG1, NIPAL1,
PAMR1, SCAI, CD34, DUSP22, PRND, ZFPM2, KRT6B, PRSS38, B3GALNT2, OR13J1, LDB2, NUDT16L1, EPHB3, PIAS2, NR4A3, RLN3, SERPINI1, DOC2A, BRK1, SHISA5, HNF4G, STEEP1, TBC1D30, SACK1F, HSD11B1,
WDR48, TMEM44, VTI1A, YBX3, TMEM132A, LPCAT4, PIK3CG, KIAA1217, UNC13A, PAPOLB, MLYCD, CALHM4, SLC26A4, PER1, ETV5, ZBTB35, MTA2, KRT80, USP36, ARHGEF39, KIF16B, ZNF239, SDK2, MLIP, RXFP1,
ARFIP2, CACNB4, HNRNPL, RICTOR, TMEM81, MGRN1, MAPK10, PAIP1, RFX4, ADIPOR1, GPR161, STXBP5, IQGAP3, GNG12, MAN2A1, SCHIP1, PURB, MTMR7, SUN1, ARL13B, ZMYND8, CADM1, NHEJ1, STX3, PDZRN3,
ACVR1B, ZSCAN10, ETV1, SLC8A1, SERTAD3, PRRT3, ANTXR2, NPM3, FAM229B, FABP6, SF3B1

Low expression (389):
LYZL1, MKRN1, LRRC43, ANKRD2, MOGAT2, GLB1L2, IFT70A, FAM227B, HIF3A, C3orf52, B3GNT8, GPR45, TBXAS1, C2orf68, SERPINA5, CDA, EIF2B3, MMP11, ARHGEF16, ADAMTS12, POLD2, PAG1, APOBEC4, EDDM3B, APOC2,
KCNK7, KATNBL1, ASF1B, FASTKD4, TRPC7, LDHD, ACCS, SLC41A3, IRX4, LIN9, AIF1L, SPAG1, SLC12A7, PIGV, KCNE2, MAPK15, FASLG, BUB1, TAP1, ADAM2, MEP1A, ABHD5, LY6G5C, ADH1C, DLK1,
ERI1, PRSS56, STEAP1, MIP, METTL18, UNC13D, HACD4, MEPE, LRCH1, WDSUB1, INO80C, GTF3C5, GGT1, SYCE1, AMDHD2, TMEM101, EPHX1, MAGEB5, MROH6, RASSF7, AIMP2, TMEM248, HLCS, CCL19, TNK1,
RASSF1, CCRL2, ARF6, NXNL2, SLC16A4, IL1A, FKBP14, ERCC6L, CRABP1, KRTCAP2, AOX1, ALG9, TAP2, PDSS2, ADAMTS19, SPRY1, HOMER3, ABCG2, EBF1, PNMA3, DSCAM, MCUR1, PAICS, ARL14, TTC12,
HAUS4, FIMP1, MATN1, SLC25A32, SLC9A3, DPH7, PRKCH, NADSYN1, PANX3, WDR55, SELENOO, SGPP1, UGT2B28, ZKSCAN8, MYBBP1A, HGFAC, PLCH1, PABPC4, RAD9B, TMUB1, PSAPL1, GJD4, DHX40, EGFL8, ABCD4,
PCYT1B, ANKRD13D, COL4A4, PPCS, DNAAF2, SSUH2, CCDC85A, TMPRSS11D, APOBEC3B, MTR, KCNJ13, MORC4, C12orf71, ART4, SHROOM1, USB1, CLK2, OR52I2, BID, LIG1, FEZF1, PLBD1, CD22, HPSE2, CD86,
STRA6, ARL9, ATG4A, ACE, SPTB, HAUS8, RASA4, EPB42, CLCA1, CATSPERB, GPR174, USP16, EHD4, SDCBP2, RABL3, RNF224, RCC1L, NT5DC2, ERCC4, GAL, FKTN, AMACR, CLVS2, ENTPD2, WNT7A,
MID1, BBOX1, RCC1, ARHGAP22, RNASE6, NFE2, EMC9, LPO, AP1G2, RIN2, FGF19, SLC5A11, WDR43, PTGR2, CEP55, IFT52, SFRP2, REX1BD, TCIM, FAHD1, NEK5, RHOD, TMC1, MARVELD2, TMED6,
C12orf56, LOC152586, ZAP70, OSGIN1, MGARP, SPRYD4, ADI1, SRBD1, CRYBG3, ANGPT1, SEMA3D, IL15RA, GSAP, EPX, COX11, SYCE3, TAS2R42, IDNK, FBRS, MRPS5, COMTD1, MUSK, RADIL, FOXA1, PPP1R13B,
PWP1, IL22RA1, ENO4, DCXR, INIP, ACMSD, LIAS, TRIM26, HDC, SCPEP1, HPS3, PARD6G, ALPG, METTL21A, DHX29, DYRK1A, PDZK1, PTBP3, TMEM39B, A4GALT, RCSD1, NAGA, IL24, DNAJB13, NDUFAF8,
RNPC3, RNF138, HARS2, LRMDA, RNF223, TEX261, POLR2B, FAM162A, RNF151, TMEM186, ERCC8, MRPL46, AQP5, DNAJB4, ZXDC, DTNA, RRAD, AWAT1, KATNA1, SCUBE3, RPS13, NID2, SRXN1, IRF4, ETNK2,
GPX7, DHRS7, MYO1H, SLC16A10, HPCAL1, CBY3, ASPH, DPAGT1, CAPSL, VWA3A, CCDC181, STUB1, ZNF623, ZFAND5, CAPN9, BTK, SLC25A10, CXCL10, DNASE2, FAM170B, ZNF618, GCKR, DERL3, SPTSSA, QNG1,
MAB21L2, METAP1D, PDIK1L, CCDC78, DERA, COL4A2, FAM120B, PEAR1, ACADS, CYP2U1, TRAF3IP2, TMEM117, MCEMP1, CDKAL1, TOR1AIP1, JMJD8, MUC13, RAF1, MEIG1, CHST9, FZR1, ERP27, GMPS, FXR1, GASK1A,
PDC, TLN1, AXL, UCMA, PIK3AP1, CHPT1, CNGA2, ABCA7, AHCY, PTTG1IP, MYL12B, TRDN, COL11A1, C5orf34, COQ8B, CD96, CYSLTR1, LGALS8, PLIN1, RFXANK, NHLH1, TSPAN4, CCL28, GRIN3B, SPCS2,
RNF139, ADRA2B, IL13RA2, XPA, CAPNS1, APOE, CXCL16, PARP4, ODF2L, PRELP, RGS1, RPS12, CLPTM1, THOC3, MPZL2, SARDH, RAB44, PIF1, TMC7, SERPINA3, MRGPRG, RBM39, MRPS12, KIF12, RNF222,
RCBTB2, MMS22L, TAS2R31, OGFOD3, TMLHE, MTRES1, NSUN5, C6orf136, CD300LB, THAP2, SELL, ARHGEF12, RPP40, EXO5

Gene list: layer 4 of CCx
